# Cleavage and polyadenylation specific factor subunits

Organism: Homo sapiens
Source: HGNC gene groups

CPSF defines the specificity of pre-mRNA 3′ processing by recognizing the PAS. CPSF also plays important roles in transcription coupling, as it is recruited to the transcription initiation complex and accompanies RNAP II throughout the transcription process. References: PMID:24591651, PMID:25301781.

Members (6):
CPSF1, CPSF2, CPSF3, CPSF4, FIP1L1, WDR33

Identifier: HGNC group 1450
